Organism: Rattus norvegicus
Source: miEAA, miRWalk GO mature

microRNAs (4):
rno-miR-15b-5p, rno-miR-145-5p, rno-miR-1-3p, rno-miR-16-5p

microRNA set: GO0051881 regulation of mitochondrial membrane potential
